Organism: Homo sapiens
Source: ChEA3 tissue library, osteoblast
Content: genes co-expressed with the factor in samples of this tissue

Co-expressed genes (299):
ZNF865, AC234582.2, TRIP10, RNASEK-C17orf49, TMEM259, SIX5, RPL36A-HNRNPH2, PNMA8B, SLC22A17, GRAMD1A, CDIPT, BICRA, CBARP, CDC42EP5, MTA1, LRRC24, FBRSL1, ITPKC, PLD3, TNFRSF1A, FZD2, MIR1915HG, SOX12, TSC22D4, RP11-1035H13.3,
IER5, HDAC7, STARD3, DLG4, ZNF497, SIN3B, MAN2B1, HOXD11, BCRP1, CHKB-CPT1B, RAB11B, PBX2, ZNF319, TBKBP1, SDF4, GRINA, CTF1, PRICKLE4, CTB-50E14.5, UBALD1, CCDC102A, ZNF579, NADK, ZCCHC3, RFX1,
CHST7, SRRM3, TTYH3, RNF44, ADGRA2, AGAP3, HOXD10, SLC75A1, ZNF703, SLC26A6, PISD, SHC1, CEBPB, AGRN, ACSS1, HSPB1, CSNK1D, TMEM98, SCAF1, FBLN5, TMEM161A, CEL, PPARG, TMEM240, MGAT1,
ZNF444, ZFPM1, RP11-329A14.1, SCARF2, ZDHHC8, LDB1, MAOA, LRFN3, ZBTB16, RP13-88F20.1, ENTREP3, ARMC12, CST3, HIF3A, ATG4B, MAML3, NR2F6, PIP5K1C, AKAP17A, RANBP10, NIPAL4, IRF2BPL, POM121L3P, RUSF1, ITM2C,
TNIP2, DNM1, RASL10B, CHST2, PRICKLE3, ZFTRAF1, CTU1, CSF1, LEMD2, ZBTB7A, ARHGEF25, FBLN1, SPEG, SOCS1, TGFBR3L, SALL1, DEF6, FBRS, IFITM2, BTBD2, CLDN7, TFE3, SPRY1, CTC-260F20.3, AC234582.1,
CEBPD, EDNRB, TMEM187, SH3BP2, RGCC, NAXD, GPR137, KIFC2, FBXL12, USF2, GSTK1, ACVRL1, WASH7P, MARK4, PARP4P2, SVEP1, TMUB2, PRR5, COL7A1, PER1, SH2B1, DEXI, ISL2, MAU2, HOXC12,
DRD4, RP11-162P23.2, SYPL2, GPX3, SCAMP4, CPT1B, MAMDC2, EEF1A1P12, PRR12, WFS1, USP20, SRPX, PRELID3A, RRAS, COL27A1, SLC39A13, SNRNP70, ARSA, ARAP3, RP11-101E3.5, DKK1, RBCK1, SGSM3, CSPG4P5, EVA1B,
SLC25A28, TMEM79, NR2F1, TNFSF13B, MEIS3, OBSL1, SGK1, PNPLA2, SOX13, MST1P2, ATXN7L2, EEF1A1P4, IP6K3, HS6ST1P1, PGS1, ZNRF2P1, HOXA11, ANO4, TMEM198, ZNF775, EML3, RTL8C, JUND, MINK1, AMN,
OAF, INTS15, CILP, CRTC1, ZSWIM4, MLXIP, SLC35H1, POM121L1P, CITED4, GPR153, PLEKHH3, ECE1, TECPR2, TM6SF2, TBC1D17, PPP1R12C, SBNO2, BEX4, ATP13A1, HSD17B1P1, CTD-2576F9.1, OPRL1, SPHK2, GRIN2D, ADAMTS7P1,
AKT1S1, IQCJ-SCHIP1, CLEC14A, ZC3H3, RP11-691N7.6, PNPLA6, DDX11L2, ZER1, GSTT2, NECTIN2, AEBP1, DAB1, PAPLN, PPP1R3F, FMO4, MGRN1, S1PR3, IGF2BP2, IRS2, RBPMS, DENND10P1, TSPAN9, AHDC1, MXD4, CFAP126,
OPN3, FTH1P12, REXO1, SSPOP, KLF15, TLE1, EVI5L, KB-1683C8.1, FOXF1, NYNRIN, OBSCN, TRNP1, SYDE1, VSIG10L, PIK3R2, THRA, SAFB2, C1QTNF12, YPEL3, GBGT1, SLC33A2, PIK3R1, ADM, PCED1A, TPRA1,
PTK2B, CSNK1G2, SNX19P2, PILRA, PI4KB, P2RY11, CPSF1, ARID3A, EIF3CL, NKX6-2, AP000347.4, MEN1, SLC2A10, PLCD3, GPSM1, HS3ST4, ADAM33, NPDC1, TMEM204, GJD3, ZNF467, SLC5A2, CD81, FKBP5

Transcription factor: MYPOP (Myb related transcription factor, partner of profilin)
